Organism: Homo sapiens
Source: Enrichr library Rare Diseases AutoRIF ARCHS4 Predictions
Set type: genes associated with a disease
Resource: https://amp.pharm.mssm.edu/geneshot/

Genes (200):
ACTN4, AFF4, AGR3, AHCYL2, ANXA4, AQP1, AQP2, AQP3, AQP8, ARFGEF2, ARHGAP35, ARHGEF12, ARHGEF16, ARHGEF34P, ARHGEF37, ARHGEF5, ATP1A1, ATP2C2, ATP6V0A4, ATP8B1, B3GNT3, B4GALNT3, BACE2, BAIAP2L1, BICDL2,
C1orf116, C9orf152, CAPN5, CAPN9, CAST, CD2AP, CDC42BPB, CDC42BPG, CDC50B, CDH1, CDH16, CDH17, CDS1, CEACAM1, CEACAM5, CEACAM7, CEP170B, CGN, CLCA4, CLCNKA, CLCNKB, CLDN23, CLDN4, CLDN7, CLDN8,
CLMN, CMTM4, CNNM4, CNOT12, COBLL1, COL4A3, CTNNA1, CTNND1, CWH43, CXCL17, CYS1, DDI2, DOCK9, DSG2, DSP, DUOXA1, EGF, EHF, ELF3, ELMO3, ENTPD5, EPAS1, EPB41L4B, EPCAM, EPS8L1,
EPS8L2, ERBB3, ESRP2, F11R, FAM120A, FAM3D, FARP2, FCGBP, FLNB, FUT3, FXYD3, GALNT3, GCLM, GNA11, GNG12, GOLM1, GPA33, GPR15LG, GRHL2, HDLBP, HSD11B2, IRF6, JUP, KCNJ1, KCNJ16,
KIAA1217, KIAA1671, KLF5, KRT20, LGALS4, LMO7, LMTK2, LRP11, LYPD8, MAL2, MICAL3, MLEC, MS4A12, MST1L, MST1R, MUC1, MUC15, MUC20, MUC4, MYH14, MYO1D, MYO5B, NBR1, NFE2L1, NHSL3,
NUDT4, NXPE1, NXPE4, OSBP, PATJ, PAX8, PIGR, PKHD1, PKP3, PLCD3, PLXNB2, POF1B, PPL, PRR15, PRR15L, PRSS8, PTPRF, PTPRM, RAB25, RAB5B, RAP1GAP, RBM47, RIPK4, RRBP1, SACK1E,
SCNN1A, SDC4, SERINC2, SH3D19, SH3GLB2, SHROOM3, SLC20A2, SLC22A12, SLC22A23, SLC22A6, SLC26A2, SLC26A3, SLC26A7, SLC34A1, SLC44A4, SLC4A11, SLC4A4, SLC6A9, SLC9A2, SLC9A3, SLK, SPINT1, SPTBN1, ST14, ST6GALNAC1,
TFCP2L1, TJP1, TJP2, TJP3, TM9SF3, TMC4, TMEM238L, TMEM54, TMEM72, TMPRSS2, TMT1A, TSHR, TSPAN1, TSPAN8, UBE2H, UMOD, USP43, VPS13D, VSIG2, WFDC2, WFS1, WWC1, ZBTB7C, ZDHHC5, ZNF664

Gene set: Pseudohypoaldosteronism type 1 autosomal recessive
